Organism: Xenopus tropicalis
Source: Alliance of Genome Resources disease annotations
Evidence codes: IEA electronic annotation

Associated genes (1):
- sdha (succinate dehydrogenase complex subunit A, flavoprotein (Fp)): implicated via orthology, IEA based on SDHA (Hsa)

Disease: dilated cardiomyopathy 1GG
A dilated cardiomyopathy that has material basis in mutation in the SDHA gene on chromosome 5p15.33.
Identifier: DOID:0110435
Synonyms: CMD1GG
Parent terms: is a monogenic disease; is a dilated cardiomyopathy
